Disease: pheochromocytoma/paraganglioma syndrome 4
Species: Xenopus laevis
Database: Alliance of Genome Resources disease annotations
Description: A paraganglioma characterized by the development of neuroendocrine tumors, usually in adulthood that has material_basis_in heterozygous mutation in the SDHB gene, which encodes the iron sulfur subunit of succinate dehydrogenase, on chromosome 1p36.
Identifier: DOID:0061219
Synonyms: carotid body tumors and multiple extraadrenal pheochromocytomas; familial extraadrenal pheochromocytoma; MULTIPLE HEAD AND NECK PARAGANGLIOMAS; Paragangliomas 4; PARAGANGLIOMAS, HEREDITARY EXTRAADRENAL; PGL4
Parent terms: is a Hereditary Paraganglioma-Pheochromocytoma Syndromes
Evidence codes: IEA electronic annotation

Associated genes (2):
- sdhb.L (succinate dehydrogenase complex subunit B, iron sulfur (Ip) L homeolog): implicated via orthology, IEA based on SDHB (Hsa)
- sdhb.S (succinate dehydrogenase complex subunit B, iron sulfur (Ip) S homeolog): implicated via orthology, IEA based on SDHB (Hsa)
